D-serine catabolic process
Gallus gallus, Gene Ontology annotations

The chemical reactions and pathways resulting in the breakdown of D-serine.

Identifier: GO:0036088
Synonyms: D-serine breakdown; D-serine catabolism; D-serine degradation
Parent terms: is a D-amino acid catabolic process
Aspect: biological process
Evidence codes: IBA biological aspect of ancestor; IDA direct assay; IMP mutant phenotype

Genes annotated directly (1):
- CHDSD (chicken D-serine dehydratase): involved in, IDA PMID:17977854; IDA PMID:21676877; IMP PMID:24529545; IBA
